Organism: Mus musculus
Source: CellMarker 2.0
Tissue: Sciatic nerve
Condition: normal

Marker genes (3):
- Ccr5 (C-C motif chemokine receptor 5): experiment (PMID 35058362)
- Ncr1 (natural cytotoxicity triggering receptor 1): experiment (PMID 35058362)
- Tcrd (T cell receptor delta chain): experiment (PMID 35058362)

Cell type: Natural killer T(NKT) cell, Sciatic nerve
Papers: Pathogenic TNF-α drives peripheral nerve inflammation in an Aire-deficient model of autoimmunity. Proceedings of the National Academy of Sciences of the United States of America 2022 (PMID 35058362)
